# autosomal recessive nonsyndromic deafness 31

Organism: Drosophila melanogaster
Source: Alliance of Genome Resources disease annotations
Evidence codes: IEA electronic annotation

An autosomal recessive nonsyndromic deafness that is characterized by prelingual onset and has material basis in mutation in the WHRN gene on chromosome 9q32.

Associated genes (1):
- dysc (dyschronic): implicated via orthology, IEA based on WHRN (Hsa), Whrn (Mmu)

Identifier: DOID:0110490
Synonyms: autosomal recessive deafness 31; AUTOSOMAL RECESSIVE NONSYNDROMIC HEARING LOSS 31; DFNB31; Whirler, Mouse, Homolog Of; WHRN-RELATED DISORDERS
Parent terms: is a autosomal recessive nonsyndromic deafness
